# maternally-inherited cardiomyopathy and hearing loss

Organism: Homo sapiens
Source: GenCC gene-disease validity submissions

Genes (1):
- MT-TK (mitochondrially encoded tRNA lysine): supportive (mitochondrial, Orphanet) PMID:8651277

Identifier: MONDO:0015283
